Organism: Mus musculus
Source: miEAA, GO Annotations indirect mature

microRNAs (22):
mmu-miR-1195, mmu-miR-1199-5p, mmu-miR-124-3p, mmu-miR-1264-3p, mmu-miR-181a-5p, mmu-miR-1896, mmu-miR-216b-5p, mmu-miR-3089-5p, mmu-miR-329-3p, mmu-miR-344d-3p, mmu-miR-344e-3p, mmu-miR-362-3p, mmu-miR-377-3p, mmu-miR-410-3p, mmu-miR-466f-3p, mmu-miR-466i-3p, mmu-miR-466l-3p, mmu-miR-466m-3p, mmu-miR-466o-3p, mmu-miR-5135, mmu-miR-692, mmu-miR-9-5p

microRNA set: bleb (GO:0032059)
